Organism: Homo sapiens
Source: Harmonizome dataset DisGeNET Gene-Disease Associations
Set type: disease
Association: gene-disease associations curated from genetic association studies
Measurement: genetic association by data aggregation from genome-wide association and other genetic association studies

Genes (12):
ACTB, CD34, ESR1, KRIT1, KRT7, MME, MYO1B, NOTCH2, PDGFRB, PGR, PTHLH, SDHB

Gene list: Angiomyoma
Link: https://www.disgenet.org/browser/0/1/0/C0206653
